# Zmym5

Organism: Mus musculus
Source: miEAA, miRTarBase mature

microRNAs (4):
mmu-miR-3083-5p, mmu-miR-3110-5p, mmu-miR-327, mmu-miR-5125
